INTERFERON BETA-1B
Homo sapiens, DGIdb

Targets (10):
- CD58 (CD58 molecule): PharmGKB
- FHIT (fragile histidine triad diadenosine triphosphatase): PharmGKB
- GAPVD1 (GTPase activating protein and VPS9 domains 1): PharmGKB
- HLA-DQA1 (major histocompatibility complex, class II, DQ alpha 1): PharmGKB
- IFNAR1 (interferon alpha and beta receptor subunit 1): agonist; ChEMBL, TEND, TdgClinicalTrial
- IFNAR2 (interferon alpha and beta receptor subunit 2): agonist; ChEMBL, TEND, TTD, TdgClinicalTrial
- IL2 (interleukin 2): NCI
- IL2RA (interleukin 2 receptor subunit alpha): NCI
- IRF6 (interferon regulatory factor 6): PharmGKB
- ZNF697 (zinc finger protein 697): PharmGKB
